microRNA set: FZD2
Species: Homo sapiens
Database: miEAA, miRTarBase mature

microRNAs (35):
- hsa-miR-10a-5p
- hsa-miR-10b-5p
- hsa-miR-1228-3p
- hsa-miR-1250-3p
- hsa-miR-130b-5p
- hsa-miR-153-5p
- hsa-miR-1910-5p
- hsa-miR-203a-3p
- hsa-miR-2117
- hsa-miR-221-5p
- hsa-miR-3147
- hsa-miR-329-3p
- hsa-miR-335-3p
- hsa-miR-3618
- hsa-miR-362-3p
- hsa-miR-4279
- hsa-miR-4425
- hsa-miR-455-3p
- hsa-miR-4711-3p
- hsa-miR-4753-3p
- hsa-miR-5583-3p
- hsa-miR-5696
- hsa-miR-579-3p
- hsa-miR-629-3p
- hsa-miR-664b-3p
- hsa-miR-6721-5p
- hsa-miR-6732-3p
- hsa-miR-6758-3p
- hsa-miR-6789-3p
- hsa-miR-6793-3p
- hsa-miR-6809-3p
- hsa-miR-6838-3p
- hsa-miR-8073
- hsa-miR-8485
- hsa-miR-934
